central nervous system myelination
Bos taurus, Gene Ontology annotations

The process in which neuronal axons and dendrites become coated with a segmented lipid-rich sheath (myelin) to enable faster and more energetically efficient conduction of electrical impulses. The sheath is formed by the cell membranes of oligodendrocytes in the central nervous system. Adjacent myelin segments are separated by a non-myelinated stretch of axon called a node of Ranvier.

Identifier: GO:0022010
Synonyms: myelination in central nervous system
Parent terms: is a axon ensheathment in central nervous system; is a myelination; part of oligodendrocyte development
Child terms with annotated genes: central nervous system myelin maintenance (2); central nervous system myelin formation (4)
Aspect: biological process
Evidence codes: IBA biological aspect of ancestor; IEA electronic annotation; ISS sequence or structural similarity

Genes annotated directly (1):
- PLP1 (proteolipid protein 1): involved in, ISS; IBA

Genes annotated directly: involved in, IEA (5):
SOX10, B4GALT6, MAG, CADM4, CNTNAP1

Further genes annotated to more specific terms (5):
CNTN1 FA2H MIOS MYRF TENM4
